# regulation of cartilage development

Organism: Xenopus tropicalis
Source: Gene Ontology annotations
Aspect: biological process
Evidence codes: IEA electronic annotation

Any process that modulates the rate, frequency, or extent of cartilage development, the process whose specific outcome is the progression of the cartilage over time, from its formation to the mature structure. Cartilage is a connective tissue dominated by extracellular matrix containing collagen type II and large amounts of proteoglycan, particularly chondroitin sulfate.

Genes annotated directly (1):
- kat2b (K(lysine) acetyltransferase 2B): acts upstream of or within, IEA

Further genes annotated to more specific terms (8):
bmpr1b, gdf5, loxl2, pthlh, rflna, rflnb, sox6, sox9

Identifier: GO:0061035
Parent terms: is a regulation of multicellular organismal development
Regulates: regulates cartilage development
Child terms with annotated genes: regulation of chondrocyte differentiation (7); positive regulation of cartilage development (5); negative regulation of cartilage development (2)
